Organism: Homo sapiens
Source: Gene Ontology annotations
Aspect: biological process
Evidence codes: IBA biological aspect of ancestor; IDA direct assay; IEA electronic annotation; IEP expression pattern; IMP mutant phenotype; ISS sequence or structural similarity

Genes annotated directly (9):
- EDN1 (endothelin 1): involved in, IEA
- ROCK1 (Rho associated coiled-coil containing protein kinase 1): involved in, ISS (occurs in fibroblast of cardiac tissue; regulates protein kinase activity); IEA
- ROCK2 (Rho associated coiled-coil containing protein kinase 2): involved in, ISS (occurs in embryonic fibroblast; regulates protein kinase activity); ISS (occurs in fibroblast of cardiac tissue; regulates protein kinase activity)
- SMAD4 (SMAD family member 4): involved in, IDA PMID:9707553
- MXRA5 (matrix remodeling associated 5): involved in, IMP PMID:27599751; IBA
- ZFHX3 (zinc finger homeobox 3): involved in, IDA PMID:20599712
- RUNX3 (RUNX family transcription factor 3): involved in, IDA PMID:20599712
- FNDC4 (fibronectin type III domain containing 4): involved in, IEP PMID:27066907
- CITED1 (Cbp/p300 interacting transactivator with ED-rich tail 1): involved in, IDA PMID:9707553

Further genes annotated to more specific terms (128):
- ABL1 (ABL proto-oncogene 1, non-receptor tyrosine kinase)
- ACTA2 (actin alpha 2, smooth muscle)
- ACVR1 (activin A receptor type 1)
- ACVRL1 (activin A receptor like type 1)
- ADAM9 (ADAM metallopeptidase domain 9)
- ANKRD1 (ankyrin repeat domain 1)
- APAF1 (apoptotic peptidase activating factor 1)
- APPL1 (adaptor protein, phosphotyrosine interacting with PH domain and leucine zipper 1)
- APPL2 (adaptor protein, phosphotyrosine interacting with PH domain and leucine zipper 2)
- ARRB2 (arrestin beta 2)
- BMPR1A (bone morphogenetic protein receptor type 1A)
- CCN3 (cellular communication network factor 3)
- CDH5 (cadherin 5)
- CDKN2B (cyclin dependent kinase inhibitor 2B)
- CITED2 (Cbp/p300 interacting transactivator with ED-rich tail 2)
- CLDN1 (claudin 1)
- CLDN5 (claudin 5)
- COL1A1 (collagen type I alpha 1 chain)
- COL1A2 (collagen type I alpha 2 chain)
- COL3A1 (collagen type III alpha 1 chain)
- COL4A2 (collagen type IV alpha 2 chain)
- CREB1 (cAMP responsive element binding protein 1)
- CRK (CRK proto-oncogene, adaptor protein)
- CRKL (CRK like proto-oncogene, adaptor protein)
- DAB2 (DAB adaptor protein 2)
- DDR2 (discoidin domain receptor tyrosine kinase 2)
- DLX1 (distal-less homeobox 1)
- DNM3OS (DNM3 opposite strand/antisense RNA)
- DUSP22 (dual specificity phosphatase 22)
- EID2 (EP300 interacting inhibitor of differentiation 2)
- ENG (endoglin)
- FBN1 (fibrillin 1)
- FERMT2 (FERM domain containing kindlin 2)
- FGFR2 (fibroblast growth factor receptor 2)
- FMOD (fibromodulin)
- FNTA (farnesyltransferase, CAAX box, subunit alpha)
- FOS (Fos proto-oncogene, AP-1 transcription factor subunit)
- FOXH1 (forkhead box H1)
- FSHB (follicle stimulating hormone subunit beta)
- FURIN (furin, paired basic amino acid cleaving enzyme)
- GCNT2 (glucosaminyl (N-acetyl) transferase 2 (I blood group))
- GDF10 (growth differentiation factor 10)
- GDF11 (growth differentiation factor 11)
- GDF15 (growth differentiation factor 15)
- GDF5 (growth differentiation factor 5)
- GDF9 (growth differentiation factor 9)
- HPGD (15-hydroxyprostaglandin dehydrogenase)
- HYAL2 (hyaluronidase 2)
- ID1 (inhibitor of DNA binding 1)
- ISL1 (ISL LIM homeobox 1)
- ITGB5 (integrin subunit beta 5)
- JUN (Jun proto-oncogene, AP-1 transcription factor subunit)
- KMT2A (lysine methyltransferase 2A)
- LEFTY1 (left-right determination factor 1)
- LIMS1 (LIM zinc finger domain containing 1)
- LRRC32 (leucine rich repeat containing 32)
- LTBP2
- LTBP3
- MAP3K7 (mitogen-activated protein kinase kinase kinase 7)
- MAPK7 (mitogen-activated protein kinase 7)
- MEF2C (myocyte enhancer factor 2C)
- MIR130A (microRNA 130a)
- MIR142 (microRNA 142)
- MIR183 (microRNA 183)
- MIR212 (microRNA 212)
- MIR26A1 (microRNA 26a-1)
- MIR27A (microRNA 27a)
- MIR30A (microRNA 30a)
- MSTN (myostatin)
- NFKBIZ (NFKB inhibitor zeta)
- NLK (nemo like kinase)
- NR3C1 (nuclear receptor subfamily 3 group C member 1)
- PAK2 (p21 (RAC1) activated kinase 2)
- PARP1 (poly(ADP-ribose) polymerase 1)
- PDCD5 (programmed cell death 5)
- PDE2A (phosphodiesterase 2A)
- PDE3A (phosphodiesterase 3A)
- PDGFD (platelet derived growth factor D)
- PENK (proenkephalin)
- POSTN (periostin)
- PSG9 (pregnancy specific beta-1-glycoprotein 9)
- PTK2 (protein tyrosine kinase 2)
- PTPRK (protein tyrosine phosphatase receptor type K)
- PXN (paxillin)
- RGCC (regulator of cell cycle)
- SCX (scleraxis bHLH transcription factor)
- SFRP1 (secreted frizzled related protein 1)
- SIRT1 (sirtuin 1)
- SKI (SKI proto-oncogene)
- SMAD1 (SMAD family member 1)
- SMAD2 (SMAD family member 2)
- SMAD3 (SMAD family member 3)
- SMAD5 (SMAD family member 5)
- SMAD7 (SMAD family member 7)
- SMAD9 (SMAD family member 9)
- SNRNP70 (small nuclear ribonucleoprotein U1 subunit 70)
- SOX5 (SRY-box transcription factor 5)
- SOX6 (SRY-box transcription factor 6)
- SOX9 (SRY-box transcription factor 9)
- SPI1 (Spi-1 proto-oncogene)
- SRC (SRC proto-oncogene, non-receptor tyrosine kinase)
- STAT3 (signal transducer and activator of transcription 3)
- STK16 (serine/threonine kinase 16)
- TGFB1
- TGFB2
- TGFB3
- TGFBR1
- TGFBR2
- TGFBR3
- TGFBR3L
- TGFBRAP1
- USP15 (ubiquitin specific peptidase 15)
- USP9X (ubiquitin specific peptidase 9 X-linked)
- USP9Y (ubiquitin specific peptidase 9 Y-linked)
- WFIKKN1 (WAP, follistatin/kazal, immunoglobulin, kunitz and netrin domain containing 1)
- WFIKKN2 (WAP, follistatin/kazal, immunoglobulin, kunitz and netrin domain containing 2)
- WNT10A (Wnt family member 10A)
- WNT2 (Wnt family member 2)
- WNT4 (Wnt family member 4)
- WNT5A (Wnt family member 5A)
- WNT7A (Wnt family member 7A)
- WWOX (WW domain containing oxidoreductase)
- XCL1 (X-C motif chemokine ligand 1)
- ZFP36L1 (ZFP36 like 1 zinc finger CCCH-type)
- ZFP36L2 (ZFP36 like 2 zinc finger CCCH-type)
- ZFYVE9 (zinc finger FYVE-type containing 9)
- ZMIZ1 (zinc finger MIZ-type containing 1)
- ZYX (zyxin)

GO term: response to transforming growth factor beta
Any process that results in a change in state or activity of a cell or an organism (in terms of movement, secretion, enzyme production, gene expression, etc.) as a result of a transforming growth factor beta stimulus.
Identifier: GO:0071559
Synonyms: response to TGF-beta stimulus; response to TGFbeta stimulus; response to transforming growth factor beta stimulus
Parent terms: is a response to growth factor
Child terms with annotated genes: cellular response to transforming growth factor beta stimulus (131)
